Organism: Arabidopsis thaliana
Source: Gene Ontology annotations
Aspect: biological process
Evidence codes: IBA biological aspect of ancestor; IDA direct assay; IEA electronic annotation

Genes annotated directly (4):
- PEX5 (peroxin 5): involved in, IBA
- PEX13 (peroxin 13): involved in, IEA; IBA
- PEX14 (peroxin 14): involved in, IEA; IBA
- LON2 (lon protease 2): acts upstream of or within, IDA PMID:19748917

GO term: protein import into peroxisome matrix, docking
The process in which a complex formed of a peroxisome targeting sequence (PTS) receptor bound to a PTS-bearing protein docks with translocation machinery in the peroxisomal membrane.
Identifier: GO:0016560
Synonyms: peroxisome matrix protein import, docking; protein docking during peroxisome matrix protein import; protein docking during protein import into peroxisome matrix; protein docking during protein transport into peroxisome matrix; protein transport into peroxisome matrix, docking
Parent terms: is a intracellular protein localization; part of protein import into peroxisome matrix
